copper chaperone activity
Aspergillus nidulans FGSC A4, Gene Ontology annotations

Directly binding to and delivering copper ions to a target protein.

Identifier: GO:0016531
Synonyms: copper carrier activity
Parent terms: is a metallochaperone activity
Child terms with annotated genes: superoxide dismutase copper chaperone activity (1)
Aspect: molecular function
Evidence codes: IBA biological aspect of ancestor; IEA electronic annotation

Genes annotated directly (3):
- ANIA_04842 (SCO family protein): enables, IEA
- ANIA_01390 (copper metallochaperone ATX1): enables, IBA; IEA
- ANIA_04863 (copper metallochaperone COX17): enables, IBA; IEA

Further genes annotated to more specific terms (1):
ANIA_06045
